decreased protein phosphorylation during cellular response to alkaline pH
Schizosaccharomyces pombe, PomBase single-locus phenotype annotations

A cellular process phenotype observed in the vegetative growth phase of the life cycle in which the phosphorylation of one or more specific proteins, or of specific protein sites, occurs to a lower extent than normal during a cellular response to a pH above 7.

Identifier: FYPO:0006710
Synonyms: decreased protein phosphorylation during cellular response to alkaline pH during vegetative growth; decreased protein phosphorylation during cellular response to high pH; reduced protein phosphorylation during cellular response to alkaline pH
Parent terms: is a decreased protein phosphorylation during vegetative growth

Genes whose perturbation gives this phenotype (1):
- epe1 (Jmjc domain-containing protein Epe1): epe1delta (deletion, Western blot assay) PMID:28600551
